Organism: Homo sapiens
Source: ChEA3, ENCODE ChIP-seq library
Content: genes bound by the factor in one ENCODE ChIP-seq experiment

Putative targets (1162):
LIAS FEN1 SCLT1 DGKG POLG LRG1 MS4A4A UBAC2-AS1 CGAS SCARNA2 SH2D3C EIF2A TPD52L2 DGUOK TAOK2 RNF149 UBXN8 CFL1 RABGEF1 FIG4 MAPDA RAB7A CTDNEP1 BZW1 UNC119
SMUG1 ARHGAP25 CCDC126 PAFAH2 TMEM45A NCAPG CNR2 LILRA4 BRIX1 EP400 TYROBP GAPT SMPD1 GPR55 UBXN1 SOCS4 ZWILCH PTRHD1 STX10 CPEB2 NDUFB9 EIF4E2 KCNQ5 MBOAT4 CCNL1
CCNG2 CHEK2 ITFG2 EXOC8 ADRB2 ASXL2 TNFRSF10A OMA1 TRMT2A HEPH ZNF350 NHERF1 ZNF569 CNPY3 ATP2C1 RNASE6 STARD3NL UPP1 UVRAG ZNF766 ELK3 ZNF680 IRF1 ANKRD13A ALKBH8
PYGL IRF2BPL MCTS1 PRR14L LRRC49 LRRIQ3 MIF PGGT1B RPL41 SEZ6L TRAF3IP3 VAV1 U2AF2 E2F8 EIF5 FAM110A TPMT PLEK LLPH CLECL1 IBA57 MORC3 ZNF234 OTOP2 VPS16
STAMBPL1 SASH3 CSF1R SOWAHD TMOD4 ZFP64 VPS39 GATAD1 CD86 FAS ZNF224 ZNF506 ICE2 ELANE NOL6 SERP1 SNORD17 CEP135 HELQ DENND1B MIR3655 SYK BBS10 GNG2 F11R
ARHGDIB CWC22 FGF4 DRAM2 PRDM1 PRIM2 SCIMP UNK TMBIM6 RRP7A BTBD10 P2RY12 MYO1G ENTR1 IL7R MBD5 ARHGAP30 SRSF4 ABT1 VNN2 HSD17B12 DNAAF5 ARL16 MIR320A PIGT
MRPL44 EIF3M FASTKD1 VCPIP1 GCC2 RASGRP4 ZNF425 CFP RGS14 ZNF222 AFG2B SP110 LCP1 ZFP62 SNORD38B UBLCP1 DNAJC13 SERPINB1 STRADA KRABD4 POLD4 CHMP1B ROCK2 COG8 MAD2L1
SLC30A6 IPCEF1 BOC MICOS10 ZNF484 PGLYRP1 ARHGDIA ATP6V1E1 DDX21 ZNF675 ELP3 SH3BGRL3 SMARCAL1 RFC5 CTCF CAGE1 SLA2 RAB5A FBXO48 SPA17 ZSCAN20 TOB1 RB1 VMA12 FRAT2
SAMD8 HAX1 LCMT2 CLP1 LBR ACTB RAD52 MIR223 TMEM168 HOTAIRM1 NHLRC4 ANKRD34A XKR7 CDK1 INTS7 ORAI3 FAM120AOS ZNF81 NGDN RPL27A DEPDC5 OS9 B4GALT6 PLXNA2 IRAK1
IL1B ZDHHC5 PPM1D DNAJC3 PATZ1 CTSC UGGT1 MYBPH NTS ABI1 FGD2 HCST ZNF788P STK4 DDOST EXOC7 PLA2G15 RPL36A NLRP12 CD84 BTK ELOVL1 TIGD3 TCEA1 RGS18
DBR1 ICAM4 AIMP1 LYZ GPA33 RPL9 ADAM28 CCDC137 RTN4IP1 PSD4 USF1 TFB2M RPS21 TNFSF13B ZFC3H1 ARL5A TMEM116 AKAP17A BSG PRKAB1 TMEM222 DEF6 IRAK4 E2F4 DYNLRB2
MILIP LAG3 GPR107 RPE SP100 ARID3B WDR75 C1D NEK2 NTMT1 MYD88 SDHD ZNF430 DCAF16 NVL MAP3K8 ITGAV TREML2 CSTA GCSAM MYOF SPP1 GPX3 ZNF182 MIR611
UBR7 TRAPPC12 RPS15 GOLGB1 PHB2 ST14 ZNF230 PPCS CLASRP ZBTB11 NOD1 FYRD1 RASGRP2 LARS1 PROS1 VPS8 CFAP53 M6PR MRPL1 ATP6V0D1 PSAP ARF6 SLC2A5 NIP7 PDCD6
USE1 CCDC88B DNAJB11 KYNU SOCS2 BANK1 UHRF2 NDC1 MIR3160-1 RAD1 HNRNPH1 SELPLG HSPE1-MOB4 RUNX1 KLHL27 RPS6 LAMP1 ATF6B UBAC2 SEC22B PUM3 EIF6 SYS1-DBNDD2 MCM5 DOCK2
KHNYN CUEDC1 VIRMA SYS1 HIGD2A ATP13A1 CCDC59 MRPS18C SIRAL2 ZNF155 GPR18 YRDC WDPCP CIB1 PSMB3 CTNNBL1 VTN KLHL9 ALG3 TFEC NDUFS1 SUGT1 WDR43 INO80C TMX1
NEDD9 UBAC1 RPS16 ACTR3 DNTTIP2 TMEM39A MADD ADPRS ZUP1 SLC35A1 ARPC5 ATG7 ALKBH3 ABHD11 GSTO2 FAF2 PKIB PPP1R7 CEP55 PLEKHM3 ZRANB2 TRMT6 CBLL1 HNRNPUL2-BSCL2 PCED1B
ARHGAP31 LRP10 TMCO1 STIL MPEG1 ZNF398 IQGAP3 ATP8B2 IER2 G2E3 CBR4 RPS11 NLRC4 TRIP6 CFD TMEM208 SNX3 PLEKHG1 RTN4 RINL PCED1A SERINC1 FERMT3 CENPQ MMUT
GGA1 FAM120B TATDN1 SIGLEC12 RRP12 CREB3 MKS1 FBXL12 GIMAP4 COX6A1 NIBAN1 MX2 NECAP2 CENPO TIMELESS MED8 TSPAN32 ZC3H15 DIAPH1 AP1S2 KIF18B DET1 SDS FBXO38 BIN2
TSC22D3 EPN1 GBGT1 STK38L ORMDL2 SP140L DTL PDLIM2 CORO1C ZC3H10 MRPL53 GOSR2 TSLIG1 PPP1CC CEACAM21 RPS3A TRIM38 MKI67 TUSC2 GAB3 PFDN5 RGS19 CCT5 PRAM1 CGGBP1
QRFP IRAG2 DPH6 DLEU2 KCTD18 MIR718 ANP32B LSP1 TFAM PILRA EXOC4 RPL28 GPR65 RPS2P32 HDAC2 AOAH KAT5 NOSIP KRCC1 SNX5 TBC1D10C SPOP PTPN2 TSEN34 ACP3
THAP10 TIMM9 MAP1LC3B2 DHX8 DALRD3 BAG5 ARHGAP24 ZNF235 ARL6IP5 HEBP2 PAXBP1-AS1 TM2D3 NGRN ELP2 PHF14 ZNF226 FUCA1 HNRNPK ROPN1L USP32 CYTH4 IKZF4 YTHDF3 PTPN1 HSPE1
MINDY1 TMEM165 MNDA RNMT MRPS10 EAPP INPP5D CLINT1 PEX26 CCDC18 CRCP GNL2 WAS KIAA0586 TWF1 SRFBP1 MARF1 RIOK1 ARFIP2 RPL4 BIRC3 FBXO28 MACC1 TAF7 CD163
ZNF770 SCG3 CCAR2 S100A9 PMFBP1 MIR1208 TANK MIR4777 NTAN1 CASP4 WBP2 HGS NDUFA13 EIF4A1 CLDND1 ITGAL SKP2 FAM204A DDX27 EFHC1 TUBA1C RPL37 SLAMF7 SIGLEC6 TM9SF1
TMEM59 TLR4 APOBR B2M YBEY RPS13 TRAPPC6B USP39 TSG101 TMEM33 DYNLT2 PCK2 ANTXR2 POLR3D MRPL3 PPP2R3C TDP1 BCS1L GPR82 HOXA1 TTYH2 ELF1 PRUNE1 MEF2A LTC4S
LYL1 EMG1 ABCG1 CLTB SNRPD2 APBB1IP VPS25 MLKL VTA1 TRAFD1 ZNF397 ODAD4 SLC39A5 MIR143 ANKLE1 SLC12A6 FCER1G HDDC2 RPL27 SPRYD7 SYNJ1 UTP3 MIR4797 UTP25 ODF4
DPAGT1 SAMSN1 LYN TRPT1 PALB2 ZBTB6 CDK11A EFHD2 OSTF1 SNHG6 PARVG TOR2A ARHGAP9 FAM53C GTF2H1 CRADD ATN1 IGSF6 COX20 TMC8 BRCA2 BNIP2 ZNF33A ID3 CD163L1
CEP95 FPGT ZNF684 ZNF408 SEMA6B FBXW9 GAR1 ETV3 SUMO1P1 TMPO SUPT6H CISD1 GABARAP ZNF284 SH2B3 SS18 RALB MIR4736 ZNF274 AP4E1 NFYC EFCAB14 MIR3960 RP9 GHRL
FBXL9P PARP8 AIP MTMR9 TBCCD1 THAP1 ISG20L2 AURKAIP1 MIR142 WDR17 ZFYVE26 HTR1B SH2B2 ZNF221 MIR3615 ATP5F1E EIPR1 IL18BP SRSF10 AGK INCENP ZBTB5 UFL1 SEC24C BTG1
RBM34 MFN2 SDF2 XRN2 HCLS1 BRK1 PRKD2 MEAF6 RPL19 GIMAP8 HNRNPUL1 MOCS3 TIMM10B MYH9 TTC9C SF1 RSL1D1 SKIC8 UBAP2L TRPC2 AP1B1 ZNF45 MED28 CNOT2 FCRL5
SNORD52 ECE2 FNTA FFAR4 RTCA POMP RAB8A PPP1R37 RPL36A-HNRNPH2 ARHGEF2 APPL2 MIR3145 CYB5R4 BNIP3L MCM8 FAM120C DCAF13 GNAI3 TMEM202 ACAP2 LSM12 SCNM1 C1RL MTIF3 ATP6V1D
LACC1 PPBP SART3 ARPP19 GLT8D1 CEBPG COPS7B HSD17B11 GPN2 HIGD2B MCL1 MTFR1L ETAA1 KDM1B TTLL4 NFKBIA PCF11 CLEC6A TAOK3 NR3C1 BCL2L14 LINC01816 AGPAT1 SIPA1L3 WDR25
PRTN3 MRC2 PGS1 DYNC1I1 TESPA1 SNRNP48 CD33 PHTF2 RRAGD PSME3IP1 AXDND1 CSNK1D SNAP23 WDSUB1 GIMAP5 FPGT-TNNI3K SMARCA4 ZKSCAN4 CTSG LY96 TMEM216 NDUFA2 NOP16 COG4 H2AC17
TRAPPC4 TERC GM2A HNRNPH2 MIR4453HG HPS5 APLF CNIH1 ELF4 RER1 TLR1 GABPB1-IT1 CNOT10 GTPBP10 CDC42 CCNI SUPT4H1 MIR4657 EED DCTN5 PPP1R15A ATXN7L3B MSRB1 AGA FBXO34
ATG5 ZNF668 ZNF333 PTPRC ITGAM KCTD10 DBNL NME1-NME2 AZI2 MMAA LTBR HNRNPA2B1 DISC1 CAB39 RGS10 CNST PML CD300LD SNX8 PMPCA CD207 SYT11 SPPL2A FUBP1 DNAJA1
BBS4 PRCP ATXN10 MBTD1 SDHAF3 TENT2 FAF1 RAB40C KCNJ2-AS1 CCNG1 ZFAND2A PLCB2 GPR132 ARPC1B SCAMP1 MIR4453 MED1 CD101 CLNK PCM1 RINT1 IL1R2 JPX FMNL1 CARD9
CAMP CD55 SLX4 GALE ZNF37A MICU2 ZNF142 ERAP2 PRKCD SZT2 MPPE1 ETF1 RERG MIR2861 MAGEH1 ZNF780B DHX15 RFC1 SP3 CASP2 OSCAR PPP1CB HOMEZ NAIF1 MED18
MIMS1 HERPUD1 EMILIN2 GLA SLC25A15 RPL11 RP2 KPNB1 WARS1 TRAF3 ZNF341 DRC3 MIR4533 WT1 CDK11B RPAP3 PIK3CD SNORA38 KIF3B CHPF2 RPN2 TMEM9B DNAJB9 SPNS3 CLEC5A
RAD51C FBXW7 ATL1 FRYL MCFD2 OSBPL11 RNF144B MFNG IK ARFRP1 RPS3 PTK6 PRAME PUS1 EXOC2 CCL22 TTC32 NME1 NIBAN3 TBC1D17 WFDC10A BCL2A1 RNASE2 TMEM60 HOPX
STK11IP UBE2E1 LPGAT1 RABEPK TICAM2 XPO7 ZNF701 TMEM123 SYF2 ZNF646 HERC1 RFTN1 CCL4 VPS13C ATP6V1A KAT6A ARL2BP SPRED2 TFG ASB7 C5AR2 KPNA4 PPIL2 CCT7 TBCC
GRSF1 MIR3160-2 ZNF175 TIMM8B HK3 RPL23 MTMR14 SCAF11 ZNF512 DDX18 EEF1B2 CANT1 PCAT4 OSMR BTN2A1 PTS THAP9 POLR3GL SNRPA NCF4 ARPC2 RWDD3 CHMP2B ESCO1 MTF1
ENO1-AS1 CD300LB NLRP3 EMP3 TMEM156 ITPR1 RPL17 TMEM154 S100A8 ZNF251 SLC25A38 LRRC8B RPS25 SGTA UGT3A1 SLC67A1 RIMS2 TCEANC2 AHCYL2 UNC93B1 CCDC116 CD46 PAFAH1B2 NUDT22 ARHGAP1
VAC14 NEAT1 SMARCD2 GRAMD1C PTPN11 TNFSF13 ZMAT3 FAM50B AQR WDFY3-AS2 DENND1A PGK1 RNF20 SLAMF6 CAMKV ABCA11P THAP5 PLSCR1 ACAA1 TMEM79 TTC1 EIF1AD MEIS2 RPL37A ZSWIM6
RANBP10 CDKL3 IRF7 RGL2 AK9 SF3B3 H3-3B TMED5 HNRNPUL2 LRRC25 PIK3CG PLA2G4A IKBKB TCP1 AGO3 LCE3A PEX7 FLI1 PLAGL1 ZNF225 AFTPH CNPPD1 FUT7 RSPRY1 STOX2
PRP4K RPS19BP1 DCTPP1 DUSP2 UBE2S SDHAF1 NUCB1 UBE3B CD72 LY6K CXCR3 LRRK1 ZNF160 DNASE2 PRMT7 ADGRG5 MAP3K20 MS4A7 SMG5 FES RBBP5 RNF168 SEC23IP LMAN2 RALA
EXOSC9 CCR3 BNC2 CRYZL1 GORASP2 IKBKG ARL6IP1 H4C9 NUP155 CCDC83 SCGB3A1 RNF4 MND1 ZNF564 CUL7 GRB2 PEX6 H2BC17 SIRPG RAB27A TREML4 YWHAB PSMD7 DELE1 SPATC1
TLE4 FIBP TLN1 CCDC122 RPS19 SLC7A6OS SLC25A32 ING4 GABRB2 BPI STAP1 POLDIP2 CDC50A GNGT2 ANLN ABRAXAS2 TIGD1 OTULIN AKT1S1 F13A1 OR4F6 CSF2RA DUSP5 LAPTM5 CCNB2
LYSMD1 NCEH1 BBIP1 CTTN MAFG TAGAP ZSWIM8 RMI1 MCCC1 IKBKE ZBED11 WDHD1

Experiment (factor, cell type, genome): SPI1 HL60 HG19
